Organism: Sus scrofa
Source: Gene Ontology annotations
Aspect: biological process
Evidence codes: IBA biological aspect of ancestor; IEA electronic annotation

Genes annotated directly (3):
- NUS1 (NUS1 dehydrodolichyl diphosphate synthase subunit): involved in, IEA; IBA
- LOC100525350 (polyprenal reductase): involved in, IEA; IBA
- DOLK (dolichol kinase): involved in, IBA; IEA

Genes annotated directly: involved in, IEA (4):
DPM2 DPM3 DPM1 DHDDS

GO term: dolichyl monophosphate biosynthetic process
The chemical reactions and pathways resulting in the formation of dolichyl monophosphate, a phosphorylated dolichol derivative.
Identifier: GO:0043048
Synonyms: dolichyl monophosphate anabolism; dolichyl monophosphate biosynthesis; dolichyl monophosphate formation; dolichyl monophosphate synthesis
Parent terms: is a phospholipid biosynthetic process
